Organism: Homo sapiens
Source: miEAA, GO Annotations indirect mature

microRNAs (168):
hsa-let-7b-5p, hsa-miR-1-3p, hsa-miR-101-3p, hsa-miR-106b-5p, hsa-miR-1224-3p, hsa-miR-1244, hsa-miR-1252-3p, hsa-miR-1252-5p, hsa-miR-1260a, hsa-miR-1260b, hsa-miR-1264, hsa-miR-127-5p, hsa-miR-128-3p, hsa-miR-1294, hsa-miR-1307-3p, hsa-miR-132-3p, hsa-miR-1343-3p, hsa-miR-144-3p, hsa-miR-145-5p, hsa-miR-148b-3p, hsa-miR-150-5p, hsa-miR-15a-5p, hsa-miR-15b-5p, hsa-miR-16-5p, hsa-miR-17-5p,
hsa-miR-181a-5p, hsa-miR-1827, hsa-miR-186-5p, hsa-miR-1908-5p, hsa-miR-1915-5p, hsa-miR-192-5p, hsa-miR-195-5p, hsa-miR-196a-5p, hsa-miR-196b-5p, hsa-miR-1976, hsa-miR-20a-5p, hsa-miR-20b-5p, hsa-miR-211-3p, hsa-miR-2116-3p, hsa-miR-215-5p, hsa-miR-218-1-3p, hsa-miR-218-5p, hsa-miR-22-3p, hsa-miR-221-3p, hsa-miR-222-3p, hsa-miR-223-3p, hsa-miR-2355-5p, hsa-miR-23a-5p, hsa-miR-23b-5p, hsa-miR-24-3p,
hsa-miR-2467-3p, hsa-miR-26a-1-3p, hsa-miR-26a-2-3p, hsa-miR-26a-5p, hsa-miR-26b-5p, hsa-miR-3133, hsa-miR-3155a, hsa-miR-3155b, hsa-miR-3161, hsa-miR-3183, hsa-miR-331-3p, hsa-miR-335-5p, hsa-miR-338-3p, hsa-miR-33a-3p, hsa-miR-33a-5p, hsa-miR-33b-5p, hsa-miR-340-3p, hsa-miR-3646, hsa-miR-365a-3p, hsa-miR-3919, hsa-miR-3937, hsa-miR-424-5p, hsa-miR-4270, hsa-miR-4271, hsa-miR-4284,
hsa-miR-433-3p, hsa-miR-4441, hsa-miR-4476, hsa-miR-449c-3p, hsa-miR-4530, hsa-miR-4533, hsa-miR-4638-5p, hsa-miR-4684-3p, hsa-miR-4710, hsa-miR-4713-5p, hsa-miR-4723-3p, hsa-miR-4725-3p, hsa-miR-4747-5p, hsa-miR-4756-3p, hsa-miR-4772-3p, hsa-miR-484, hsa-miR-493-3p, hsa-miR-494-3p, hsa-miR-497-5p, hsa-miR-498-5p, hsa-miR-502-5p, hsa-miR-509-3p, hsa-miR-513c-5p, hsa-miR-514a-3p, hsa-miR-514b-3p,
hsa-miR-514b-5p, hsa-miR-518a-5p, hsa-miR-5193, hsa-miR-5196-3p, hsa-miR-5196-5p, hsa-miR-519d-3p, hsa-miR-527, hsa-miR-532-3p, hsa-miR-548ac, hsa-miR-548ae-3p, hsa-miR-548ag, hsa-miR-548ah-3p, hsa-miR-548ai, hsa-miR-548aj-3p, hsa-miR-548am-3p, hsa-miR-548aq-3p, hsa-miR-548aw, hsa-miR-548ba, hsa-miR-548bb-3p, hsa-miR-548d-3p, hsa-miR-548h-3p, hsa-miR-548j-3p, hsa-miR-548x-3p, hsa-miR-548z, hsa-miR-5571-5p,
hsa-miR-5586-5p, hsa-miR-561-5p, hsa-miR-570-5p, hsa-miR-599, hsa-miR-6134, hsa-miR-629-3p, hsa-miR-660-3p, hsa-miR-663a, hsa-miR-6741-3p, hsa-miR-6742-3p, hsa-miR-6754-5p, hsa-miR-6758-5p, hsa-miR-6769b-3p, hsa-miR-6772-3p, hsa-miR-6780b-5p, hsa-miR-6783-3p, hsa-miR-6783-5p, hsa-miR-6787-5p, hsa-miR-6809-5p, hsa-miR-6827-3p, hsa-miR-6828-5p, hsa-miR-6830-5p, hsa-miR-6838-3p, hsa-miR-6838-5p, hsa-miR-6841-3p,
hsa-miR-6845-3p, hsa-miR-6852-5p, hsa-miR-6856-5p, hsa-miR-6867-3p, hsa-miR-6876-5p, hsa-miR-6890-3p, hsa-miR-7-5p, hsa-miR-711, hsa-miR-7110-3p, hsa-miR-7111-3p, hsa-miR-744-5p, hsa-miR-7854-3p, hsa-miR-8080, hsa-miR-8086, hsa-miR-922, hsa-miR-92a-3p, hsa-miR-93-5p, hsa-miR-939-3p

microRNA set: sperm capacitation (GO:0048240)
